Organism: Homo sapiens
Source: Probes & Drugs

Targets (6):
- GAA (alpha glucosidase): biochemical pActivity 4.8
- TGR: biochemical pActivity 4.85
- FFP: biochemical pActivity 4.85
- MAPT (microtubule associated protein tau): biochemical pActivity 4.6
- KDM4E (lysine demethylase 4E): biochemical pActivity 4.5
- ALDH1A1 (aldehyde dehydrogenase 1 family member A1): biochemical pActivity 4.8

Compound: WAY-303420
